SGK3 (serum/glucocorticoid regulated kinase family member 3)
Homo sapiens, KEA3, STRING library

Content: functional partners from STRING

Associated proteins (1398):
A1BG-AS1, AACS, ABL1, ABL2, ABTB1, ACER1, ACER2, ACER3, ACVR1, ACVR1B, ACVR1C, ACVR2A, ACVR2B, ACVRL1, ADCK2, ADCY1, ADCY10, ADCY2, ADCY3, ADCY4, ADCY5, ADCY6, ADCY7, ADCY8, ADCY9,
ADHFE1, ADRB3, AGK, AGT, AHI1, AIFM1, AKAP14, AKT1, AKT1S1, AKT2, AKT3, ALDH8A1, ALK, AMHR2, ANK1, ANK2, ANK3, ANKAR, ANKDD1A, ANKDD1B, ANKEF1, ANKFY1, ANKHD1, ANKK1, ANKLE1,
ANKMY2, ANKRA2, ANKRD1, ANKRD10, ANKRD16, ANKRD17, ANKRD18A, ANKRD18B, ANKRD2, ANKRD20A1, ANKRD20A2P, ANKRD20A3P, ANKRD20A4P, ANKRD22, ANKRD23, ANKRD24, ANKRD26, ANKRD27, ANKRD28, ANKRD29, ANKRD30A, ANKRD30B, ANKRD30BL, ANKRD35, ANKRD36,
ANKRD36B, ANKRD36C, ANKRD37, ANKRD39, ANKRD42, ANKRD44, ANKRD46, ANKRD49, ANKRD50, ANKRD52, ANKRD53, ANKRD54, ANKRD55, ANKRD6, ANKRD60, ANKRD61, ANKRD62, ANKRD63, ANKRD65, ANKRD66, ANKRD7, ANKRD9, ANKS1A, ANKS1B, ANKS3,
ANKS4B, ANKS6, AP1G1, APLP1, APLP2, APMAP, APP, AR, ARAF, AREL1, ARF1, ARFGEF1, ARHGAP11A, ARHGAP11B, ARHGAP36, ARHGAP4, ARHGAP6, ARL13B, ARL3, ARL4A, ARRDC1, ARRDC2, ARRDC3, ARRDC4, ARRDC5,
ASB1, ASB10, ASB11, ASB12, ASB13, ASB14, ASB15, ASB16, ASB18, ASB2, ASB3, ASB4, ASB5, ASB6, ASB7, ASB8, ASB9, ASCC1, ASH1L, ASH2L, ASIC1, ASZ1, ATF2, ATF3, ATF7,
ATG2A, ATG2B, ATG5, ATG7, ATG9A, ATM, ATP11A, ATP13A1, ATP6V0A1, ATP6V0A2, ATP6V0A4, ATP9B, ATR, AURKA, AVP, AXIN1, AXL, BAG3, BARD1, BATF, BATF2, BATF3, BCKDK, BCL3, BCS1L,
BDP1, BECN1, BICD2, BIN1, BLK, BLM, BMPR1A, BMPR1B, BMPR2, BMX, BOLA2, BOLA2B, BPTF, BRAF, BRD1, BRPF1, BRPF3, BRWD1, BSND, BTK, C18orf32, C19orf12, C7orf57, CACNG2, CACUL1,
CALM1, CALM2, CALM3, CAMK1, CAMK1D, CAMK1G, CAMK4, CASKIN1, CASKIN2, CAT, CCDC144A, CCDC198, CCDC40, CCND1, CCS, CD68, CDC25A, CDC25B, CDC25C, CDC42, CDC42BPA, CDC42BPB, CDC42BPG, CDC6, CDCA7,
CDK1, CDK10, CDK13, CDK14, CDK15, CDK16, CDK17, CDK18, CDK2, CDK3, CDK4, CDK5, CDK6, CDK7, CDKL1, CDKL2, CDKL4, CDKN1B, CDKN2A, CDKN2B, CDKN2C, CDKN2D, CEMIP2, CEND1, CEP57,
CERS2, CERS3, CERS4, CERS5, CERS6, CFAP144, CHD6, CHD8, CHD9, CHEK1, CHMP5, CHUK, CIB1, CIB2, CIT, CNBD2, CNPPD1, COASY, COPB2, CORO1A, CORO1B, CORO1C, CORO2A, CORO2B, CORO6,
CPLANE2, CREB5, CS, CSK, CSNK1D, CSNK1G2, CTNNB1, CTTNBP2, CUL1, CUL3, CYB5R4, CYC1, CYCS, CYTH3, DAPK2, DAPK3, DAPP1, DCAF11, DDIT4, DDIT4L, DDX27, DHRS7, DIPK1A, DIRAS1, DIRAS2,
DIRAS3, DLX4, DMPK, DMTF1, DMXL1, DMXL2, DNAH10OS, DNAJC27, DNAJC30, DNAJC6, DOCK1, DOCK2, DOCK3, DOCK4, DOCK5, DOCK8, DOLPP1, DPY19L2, DRC11L, DSTYK, DUSP12, DUSP15, DYRK1A, DYRK1B, DYRK2,
DYRK3, DYRK4, E2F1, E2F2, E2F3, E2F4, E2F5, E2F6, E2F7, E2F8, EEA1, EEF2, EFTUD2, EGF, EGFR, EGLN1, EGLN2, EGLN3, EGR1, EGR4, EHMT1, EHMT2, EIF2AK1, EIF2AK4, EIF3B,
EIF3C, EIF3CL, EIF3H, EIF4A3, EIF4B, EIF4E, EIF4E1B, EIF4EBP1, EIF4EBP2, EIF4G1, EIF4G2, EIF4G3, ENPP4, EPHA1, EPHA10, EPHA2, EPHA3, EPHA4, EPHA5, EPHA6, EPHA7, EPHA8, EPHB1, EPHB2, EPHB3,
EPHB4, EPHB6, ERAS, ERCC2, ERN1, ERN2, ESPN, ESPNL, ESR1, EXOC2, EXOSC10, EXOSC2, EXOSC3, EXOSC4, EXOSC6, EXOSC8, EXPH5, EZH1, EZH2, FA2H, FAM111B, FAM168A, FAM169BP, FAM222A, FANK1,
FASN, FBXW7, FCHSD1, FCHSD2, FEM1A, FEM1B, FEM1C, FER, FES, FGF23, FGF5, FGL2, FGR, FIGN, FIGNL1, FKBP1A, FKBP1B, FKBP1C, FKBP5, FLII, FMR1, FNBP1, FNBP1L, FOS, FOSB,
FOSL1, FOSL2, FOXA1, FOXA2, FOXA3, FOXB1, FOXB2, FOXC1, FOXC2, FOXD1, FOXD2, FOXD3, FOXD4, FOXD4L1, FOXD4L3, FOXD4L4, FOXD4L5, FOXD4L6, FOXE1, FOXE3, FOXF1, FOXF2, FOXG1, FOXH1, FOXI1,
FOXI2, FOXI3, FOXJ1, FOXJ2, FOXJ3, FOXK1, FOXK2, FOXL1, FOXL2, FOXM1, FOXN1, FOXN2, FOXN3, FOXN4, FOXO1, FOXO3, FOXO4, FOXO6, FOXP1, FOXP2, FOXP3, FOXP4, FOXQ1, FOXR1, FOXR2,
FOXS1, FRAT1, FREM2, FRK, FRMD3, FXR1, FXR2, FYN, G6PC3, GABPB1, GABPB2, GAK, GAPDH, GAPDHS, GAPVD1, GAS7, GEM, GET3, GLCCI1, GMEB1, GNA11, GNA12, GNA13, GNA14, GNA15,
GNAI1, GNAI2, GNAI3, GNAL, GNAO1, GNAQ, GNAS, GNAT1, GNAT2, GNAT3, GNAZ, GNB1, GNB2, GNB3, GNB4, GNB5, GPD1, GPD1L, GPR21, GRAMD1A, GRAMD1B, GREB1, GRIA1, GRID2IP, GRIK2,
GSK3A, GSK3B, GSTZ1, GUCA1B, GUCY1A1, GUCY1A2, GUCY1B1, GUCY2C, GUCY2D, GUCY2F, GYS1, GYS2, HACE1, HBS1L, HCK, HCN2, HDAC1, HDAC10, HDAC2, HDAC3, HDAC4, HDAC5, HDAC6, HDAC7, HDAC8,
HDAC9, HECTD1, HECTD2, HECTD3, HECW1, HECW2, HERC3, HERC4, HERC5, HERC6, HGS, HIPK1, HIPK2, HIPK3, HIPK4, HOXC9, HRAS, HSF1, HSF2, HSF4, HSFX1, HSFX2, HSPA1A, HUNK, HUWE1,
IDH3B, IDH3G, IGBP1, IGF1, IGF1R, IKBKB, IKBKE, IL4, ILK, INPP4A, INPP4B, INPP5D, INPP5J, INPPL1, INS, INSR, INSRR, INTS7, INVS, IP6K1, IP6K2, IP6K3, IPMK, IRAK1, IRAK2,
IRAK3, IRAK4, IRS1, IRS2, ITCH, ITK, ITPKB, ITSN1, ITSN2, JADE1, JADE2, JADE3, JAK1, JAK2, JAK3, JAZF1, JDP2, KANK1, KANK2, KANK3, KANK4, KAT2A, KAT2B, KCNA3, KCNE1,
KCNH2, KCNJ1, KCNQ1, KCTD15, KDM3B, KDM4A, KDM4B, KDM4C, KDM4D, KDM4E, KIDINS220, KIF12, KIF16B, KLF10, KMT2C, KMT2D, KRAS, KRT71, KSR1, KSR2, KY, L3MBTL1, LAMP1, LAMP2, LAMP3,
LAMP5, LCK, LCMT1, LEF1, LEPR, LIG4, LIMK1, LIMK2, LOC102724560, LONRF2, LRRC28, LRRK1, LRRK2, LTK, LYN, MAF1, MAGI1, MAGI2, MAGI3, MAGIX, MALRD1, MAMDC4, MAN2C1, MAP2K1, MAP2K2,
MAP2K3, MAP2K4, MAP2K5, MAP2K6, MAP2K7, MAP3K1, MAP3K10, MAP3K11, MAP3K2, MAP3K20, MAP3K21, MAP3K3, MAP3K4, MAP3K7, MAP3K8, MAP3K9, MAP4K1, MAP4K2, MAP4K3, MAP4K5, MAPK1, MAPK10, MAPK11, MAPK12, MAPK13,
MAPK14, MAPK15, MAPK3, MAPK4, MAPK6, MAPK7, MAPK8, MAPK9, MAPKAP1, MAPKAPK2, MAPKAPK3, MAPKAPK5, MAST1, MAT2B, MATK, MC4R, MDM2, MEAK7, MED14, MED26, MELK, MERTK, MET, METTL2A, METTL2B,
MIB1, MIB2, MIX23, MLKL, MLLT10, MLLT6, MLST8, MMP19, MOS, MPHOSPH8, MRAS, MRPL36, MRPL44, MRPS7, MST1R, MTAP, MTOR, MTPN, MUSK, MYB, MYBL1, MYC, MYCN, MYLK4, MYO1E,
MYO1F, MYO5B, NAA35, NCF1, NCF4, NCOA4, NDRG1, NDRG2, NEDD4, NEDD4L, NEGR1, NEK2, NEK3, NEK6, NEK7, NENF, NF1, NFE2L1, NFKB1, NFKB2, NFKBIA, NFKBIB, NFKBID, NFKBIE, NFKBIZ,
NHERF2, NIM1K, NISCH, NKPD1, NLGN1, NOXO1, NPC1, NPC1L1, NPR1, NPR2, NPR3, NPRL2, NPRL3, NPTX2, NR2E3, NR3C1, NR3C2, NRARP, NRAS, NTRK1, NTRK2, NTRK3, NUAK1, NUAK2, NUDCD1,
NUDT12, NYX, OAZ1, ORMDL1, ORMDL2, ORMDL3, OVGP1, OXSR1, OXT, PAH, PAIP1, PAK1, PAK2, PAK3, PAK4, PAN2, PANK4, PASK, PBK, PCDHGA8, PDCD4, PDE7A, PDE7B, PDIK1L, PDK1,
PDK2, PDK3, PDK4, PDLIM1, PDPK1, PFKFB2, PGR, PHC1, PHC2, PHC3, PHF14, PHKG1, PHKG2, PHLDA3, PHLPP1, PHLPP2, PHOSPHO2, PI3, PI4K2B, PI4KA, PI4KB, PIDD1, PIGK, PIK3C2A, PIK3C2B,
PIK3C2G, PIK3C3, PIK3CA, PIK3CB, PIK3CD, PIK3CG, PIK3R1, PIK3R2, PIK3R3, PIK3R4, PIK3R5, PIKFYVE, PIM1, PIM2, PIM3, PINK1, PIP4K2C, PKDCC, PKIB, PKMYT1, PKN1, PKN2, PKN3, PLA2G4A, PLA2G4B,
PLAC8, PLAG1, PLAGL1, PLAGL2, PLCG1, PLEK, PLEKHA2, PLEKHA5, PLEKHA7, PNCK, PNMA8B, POLE, POLI, POTEE, POTEI, POTEJ, PPARGC1A, PPEF1, PPEF2, PPFIA2, PPIL1, PPM1A, PPM1L, PPP1CA, PPP1CB,
PPP1CC, PPP1R12A, PPP1R12B, PPP1R12C, PPP1R16A, PPP1R16B, PPP1R27, PPP2CA, PPP2CB, PPP2R2A, PPP2R2B, PPP2R2C, PPP2R2D, PPP2R5A, PPP2R5B, PPP2R5C, PPP2R5D, PPP2R5E, PPP3CA, PPP3CB, PPP3CC, PPP3R1, PPP4C, PPP4R3A, PPP4R3B,
PPP5C, PPP5D1P, PPP6C, PPRC1, PREX1, PRKAA1, PRKAA2, PRKAB1, PRKAB2, PRKACA, PRKACB, PRKACG, PRKAG3, PRKAR1A, PRKAR1B, PRKAR2A, PRKAR2B, PRKCD, PRKCE, PRKCH, PRKCI, PRKCQ, PRKCZ, PRKDC, PRKX,
PRND, PRNP, PROCA1, PRPF8, PRR5, PRRG4, PSAT1, PSKH1, PSKH2, PSMD10, PSTPIP2, PTEN, PTK6, PTK7, PUDP, PVALB, RAB11A, RAB11FIP2, RAB12, RAB25, RAB2A, RAB2B, RAB34, RAB36, RAB39B,
RAB41, RAB4A, RAB4B, RAB5A, RAB6A, RAB6B, RAB6C, RABGEF1, RAC1, RAC2, RAC3, RAD23A, RAD51, RAD54B, RAF1, RAI14, RALA, RALB, RALBP1, RAP1A, RAP1B, RAP2A, RAP2B, RAP2C, RASA2,
RASA3, RASA4, RASA4B, RASAL1, RASAL2, RASD1, RASD2, RASGRF2, RASL10A, RASL10B, RASL11A, RASL11B, RASL12, RB1, RB1CC1, RBL1, RBL2, RBM24, RBM3, RECQL4, RELB, REM1, REM2, RER1, RERG,
RERGL, REV1, RFXANK, RHEB, RHEBL1, RHOA, RHOB, RHOBTB1, RHOBTB2, RHOC, RHOD, RHOF, RHOH, RHOJ, RHOQ, RHOT1, RHOT2, RHOU, RHOV, RICTOR, RIPK1, RIPK2, RIPK3, RIPK4, RIT1,
RIT2, RNASE1, RNASEL, RND1, RND2, RND3, RNF220, ROCK1, ROCK2, ROR1, ROR2, RORA, RORB, RORC, ROS1, RPAP1, RPGR, RPL17, RPL8, RPLP0, RPS12, RPS18, RPS19, RPS21, RPS27A,
RPS5, RPS6, RPS6KB1, RPS6KC1, RPTOR, RRAD, RRAGA, RRAGB, RRAGC, RRAGD, RRAS, RRAS2, RRN3, RTL1, RUBCN, RUFY1, RUFY2, RUFY3, RUNDC3A, RUNDC3B, SAMD3, SAXO4, SBK3, SCAND3, SCAP,
SCD, SCD5, SCFD2, SCN5A, SCNN1A, SCNN1B, SCNN1G, SEC13, SERHL2, SESN1, SESN2, SESN3, SETBP1, SETD1A, SETD1B, SETD2, SETD3, SETD7, SETMAR, SF3B1, SFN, SGSM2, SH3PXD2A, SH3PXD2B, SHANK1,
SHANK2, SIRT1, SIRT5, SIRT7, SKP1, SLC13A2, SLC1A1, SLC1A2, SLC1A3, SLC1A4, SLC1A5, SLC1A6, SLC1A7, SLC25A16, SLC26A4, SLC2A10, SLC2A12, SLC2A13, SLC2A6, SLC2A8, SLC34A2, SLC36A1, SLC36A2, SLC36A4, SLC5A1,
SLC6A8, SLC9A3, SLC9A8, SLF1, SMAD2, SMAD3, SMARCA2, SMARCA4, SMCO1, SMG1, SMPD2, SMURF1, SMURF2, SMYD1, SMYD2, SMYD3, SMYD4, SMYD5, SNAI1, SNCAIP, SNPH, SNX1, SNX12, SNX13, SNX17,
SNX22, SNX29, SNX3, SNX7, SNX8, SNX9, SOD1, SOD2, SOD3, SOS1, SOS2, SPAG5, SPARC, SPAST, SPATA18, SPATA6, SPON1, SPTLC1, SPTLC2, SPTLC3, SRC, SRGAP1, SRGAP2, SRGAP2B, SRGAP2C,
SRGAP3, SRMS, SRPK2, STK11, STK17A, STK17B, STK24, STK25, STK26, STK3, STK33, STK35, STK38, STK38L, STK39, STK4, STK40, STKLD1, SUB1, SUOX, SUV39H1, SUV39H2, SYK, SYNJ1, SYNJ2,
SYNRG, SYVN1, TAAR5, TADA3, TAF1L, TANC1, TANC2, TAPT1, TBC1D14, TBC1D16, TBC1D5, TBK1, TBPL1, TCAP, TCEA1, TCEA2, TCEA3, TCEANC, TCEANC2, TCHH, TEAD1, TEAD2, TEAD3, TEAD4, TEC,
TEN1-CDK3, TERT, TESK1, TESK2, TEX2, TFF1, TGFB1, TGFBR1, TGFBR2, TIPRL, TM4SF4, TMCO1, TMEM135, TMEM164, TMEM63A, TNKS, TNKS2, TNNI3K, TNS1, TNS2, TNS3, TONSL, TP53, TP53RK, TPH1,
TPH2, TPK1, TPT1, TPTE, TPTE2, TRAPPC8, TRAPPC9, TREH, TRIB1, TRIB2, TRIB3, TRIM54, TRIM55, TRIM63, TRIP10, TRIP12, TRMT44, TRPA1, TRPM1, TRPM2, TRPM3, TRPM4, TRPM5, TRPM6, TRPM7,
TRPM8, TRPV5, TRRAP, TSC1, TSC2, TSC22D1, TSC22D2, TSC22D3, TSC22D4, TSSK1B, TSSK2, TSSK3, TSSK4, TSSK6, TTBK1, TTBK2, TXK, TXNIP, TYK2, TYRO3, UACA, UBE2G1, UBE2J1, UBE2J2, UBE3A,
UBE3B, UBE3C, UBR1, UBR2, UBR5, ULK1, ULK2, ULK3, UNG, UPK2, UQCRFS1, USH1G, USP18, USP41P, USP48, UVRAG, VAPA, VAPB, VCPIP1, VDR, VPS11, VPS18, VPS26A, VPS26B, VPS26C,
VPS28, VPS41, VPS52, VRK1, VSIG2, VXN, WDFY1, WDFY3, WDFY4, WDR18, WDR24, WDR59, WIPI1, WIPI2, WNK1, WNT1, WRN, WWC1, WWC2, WWC3, WWP1, WWP2, WWTR1, XAB2, XPNPEP3,
XPO1, XPO5, YAP1, YES1, YME1L1, YWHAB, YWHAE, YWHAG, YWHAH, YWHAQ, YWHAZ, ZAP70, ZBED10P, ZDBF2, ZFYVE26, ZKSCAN5, ZMYND15, ZNF148, ZNF296, ZNF480, ZNF597, ZNF627, ZNF875
